TG(16:0/20:4(8Z,11Z,14Z,17Z)/20:4(5Z,8Z,11Z,14Z))
Homo sapiens, Harmonizome dataset HMDB Metabolites of Enzymes

Link: http://www.hmdb.ca/metabolites/HMDB44546
Set type: metabolite
Association: protein-metabolite associations by manual literature curation
Measurement: association by literature curation

Genes (34):
APOA1, APOA4, APOA5, APOB, APOC3, APOE, CD36, CEL, CES1, CETP, CPT1A, CPT1B, CPT2, DGAT1, DGAT2, LIPA, LIPC, LIPE, LIPF, LIPG, LPL, MGLL, MOGAT1, MOGAT2, MOGAT3,
MTTP, P4HB, PLB1, PNLIP, PNLIPRP1, PNLIPRP2, PNPLA3, PNPLA4, SLC27A1
